# Ube2l3

Organism: Mus musculus
Source: miEAA, miRTarBase mature

microRNAs (2):
- mmu-miR-34b-5p
- mmu-miR-26a-5p
